GO term: serine-type endopeptidase inhibitor activity
Species: Candida dubliniensis CD36
Database: Gene Ontology annotations
Description: Binds to and stops, prevents or reduces the activity of a serine-type endopeptidase.
Identifier: GO:0004867
Parent terms: is a endopeptidase inhibitor activity
Aspect: molecular function
Evidence codes: IEA electronic annotation

Genes annotated directly (1):
- KEX2 (kexin): enables, IEA
